# Magnesium Deficiency

Organism: Homo sapiens
Source: Harmonizome dataset CTD Gene-Disease Associations
Set type: disease
Association: gene-disease associations by manual literature curation
Measurement: association by literature curation

Genes (45):
FXYD2, ACO2, AQP2, FAS, IFNG, AGT, NOS3, NPPA, EGF, IL10, RPS6, SLC12A1, SPP1, PTK2, CYBA, CYBB, RAC1, NPPB, MAP2K2, NR3C1, HSPA5, XBP1, IL1B, PCNA, SERPINE1,
HIF1A, TNF, ALDH2, EDN1, MPO, ECHS1, EGFR, ECI1, CCN2, RELA, ATP5F1A, CFD, ALDH1A1, SOD1, CDK4, EP300, PPP1R1B, HADH, ABCB1, MYH7

Link: http://ctdbase.org/detail.go?type=disease&acc=MESH:D008275
